RAB32 (Homo sapiens): relations recorded in curated interaction databases

RAB32 interacts with ABCA2 (IntAct/BioGRID) [PMID 26496610]; ADAM11 (BioGRID) [PMID 33961781]; ANLN (BioGRID) [PMID 31586073]; CDC42 (BioGRID) [PMID 31871319]; CFTR (IntAct) [PMID 29924966]; CGAS (BioGRID) [PMID 30471916]; CHM (IntAct/BioGRID/HPRD) [PMID 12535645, 26186194, 28514442, 33961781]; CHML (IntAct/BioGRID) [PMID 26186194, 28514442, 33961781]; CLTCL1 (IntAct/BioGRID) [PMID 26186194, 28514442, 33961781]; CNPY3 (BioGRID) [PMID 36966971]; COQ9 (BioGRID) [PMID 27499296]; CPT2 (BioGRID) [PMID 31536960]; DDIT4L (IntAct/BioGRID) [PMID 32296183]; DNM1L (BioGRID) [PMID 31519766]; DOCK6 (IntAct/BioGRID) [PMID 26496610]; EZH2 (BioGRID) [PMID 36517590]; FCGR3A (IntAct/BioGRID) [PMID 28514442]; FLCN (BioGRID) [PMID 28656962]; FUBP1 (IntAct/BioGRID) [PMID 26496610]; GAPDHS (BioGRID) [PMID 33961781]; GDI1 (IntAct/BioGRID) [PMID 28514442, 33961781]; GDI2 (BioGRID) [PMID 33961781]; GRPR (IntAct/BioGRID) [PMID 28514442]; KCNK3 (IntAct) [PMID 36012204]; KIAA2013 (IntAct/BioGRID) [PMID 26496610].
RAB32 interacts with KIF14 (BioGRID) [PMID 31586073]; LPAR6 (IntAct/BioGRID) [PMID 28514442]; LRMDA (BioGRID) [PMID 32296183]; LRRK2 (IntAct) [PMID 25360523, 31552791]; MOV10 (BioGRID) [PMID 22658674]; MRE11 (IntAct/BioGRID) [PMID 26496610]; NHLRC2 (BioGRID) [PMID 31594818]; NPC1 (BioGRID) [PMID 33144569]; NXF1 (BioGRID) [PMID 22658674]; PATJ (IntAct/BioGRID) [PMID 26496610]; PHAX (BioGRID) [PMID 33961781]; PHF20L1 (IntAct/BioGRID) [PMID 26496610]; PLEKHA4 (BioGRID) [PMID 31091453]; PPP3R2 (BioGRID) [PMID 32296183]; PRKAR2A (BioGRID/HPRD) [PMID 12186851, 12672969]; RAB38 (IntAct/BioGRID) [PMID 26186194, 28514442, 31552791, 33961781]; RABGGTA (IntAct/BioGRID) [PMID 26186194, 28514442, 33961781]; RAC1 (BioGRID) [PMID 31871319]; RAC2 (BioGRID) [PMID 31871319]; RHOA (BioGRID) [PMID 31871319]; RHOB (BioGRID) [PMID 31871319]; RHOC (BioGRID) [PMID 31871319]; RHOD (BioGRID) [PMID 31871319]; RHOF (BioGRID) [PMID 31871319]; RHOG (BioGRID) [PMID 31871319].
RAB32 interacts with RHOJ (BioGRID) [PMID 31871319]; RIGI (BioGRID) [PMID 32513696]; RND2 (BioGRID) [PMID 31871319]; RUFY2 (IntAct/BioGRID) [PMID 26496610]; SELENOM (BioGRID) [PMID 31536960]; SHROOM3 (IntAct/BioGRID) [PMID 26496610]; SLC18A2 (BioGRID) [PMID 33961781]; SLC22A6 (IntAct/BioGRID) [PMID 28514442]; SLC39A12 (IntAct/BioGRID) [PMID 28514442]; SMCR8 (IntAct) [PMID 27103069]; SPICE1 (IntAct/BioGRID) [PMID 26496610]; SQOR (BioGRID) [PMID 31536960]; TNFAIP2 (BioGRID) [PMID 33961781]; TRIM29 (IntAct/BioGRID) [PMID 26496610]; VPS13C (BioGRID) [PMID 33961781].